microRNA set: GO0030336 negative regulation of cell migration
Species: Mus musculus
Database: miEAA, miRWalk GO mature

microRNAs (48):
mmu-miR-340-5p, mmu-miR-124-3p, mmu-miR-34c-5p, mmu-miR-497a-5p, mmu-miR-1a-3p, mmu-miR-103-3p, mmu-miR-324-3p, mmu-miR-137-3p, mmu-miR-30e-5p, mmu-miR-9-5p, mmu-miR-155-5p, mmu-miR-181a-5p, mmu-miR-223-3p, mmu-miR-16-5p, mmu-miR-26a-5p, mmu-miR-136-5p, mmu-miR-150-5p, mmu-miR-190a-5p, mmu-miR-210-3p, mmu-miR-195a-5p, mmu-miR-486a-5p, mmu-miR-181a-1-3p, mmu-miR-362-5p, mmu-miR-34b-5p, mmu-miR-214-3p,
mmu-miR-31-5p, mmu-let-7b-5p, mmu-miR-7b-5p, mmu-miR-21a-5p, mmu-miR-149-5p, mmu-miR-34a-5p, mmu-miR-425-5p, mmu-miR-541-5p, mmu-miR-15a-5p, mmu-miR-301b-3p, mmu-miR-24-3p, mmu-miR-128-3p, mmu-miR-205-5p, mmu-miR-133a-3p, mmu-miR-758-3p, mmu-miR-18a-5p, mmu-miR-216a-5p, mmu-miR-17-5p, mmu-miR-449a-5p, mmu-miR-20a-5p, mmu-miR-503-5p, mmu-miR-217-5p, mmu-miR-19b-3p
